Disease: RHIZOMELIC LIMB SHORTENING WITH DYSMORPHIC FEATURES
Species: Rattus norvegicus
Database: Rat Genome Database disease ontology annotations
Description: A disease characterized by rhizomelic shortening of upper and lower extremities and variable dysmorphic features, including macrocephaly, prominent forehead, depressed or broad nasal bridge, and micrognathia.
Identifier: DOID:9003152
Synonyms: PKDCC-related condition; RLSDF
Parent terms: is a bone development disease; is a Multiple Abnormalities
Evidence codes: ISO sequence orthology

Genes annotated directly (1):
- Pkdcc (protein kinase domain containing, cytoplasmic): ISO from OMIM; ISO from ClinVar PMID:16199547
